Organism: Homo sapiens
Source: Harmonizome dataset NURSA Protein Complexes
Set type: protein complex
Association: protein-protein complex associations by identification of protein in complex recovered using IP-MS
Measurement: protein complex by immuno-precipitation followed by mass spectrometry

Genes (76):
TOP2A, DDX5, ANKK1, TPR, TUBB4B, TLK2, HSP90AA1, INTS13, ANKDD1B, DDX17, ARID3B, OTOP1, EEF1A2, TERF2IP, INTS4, TRIM36, INTS1, PSMF1, CDC25B, PSMD2, TUBB2A, HSPA1L, WHAMM, DSP, HECTD3,
MDC1, TLK1, WTAP, SPHKAP, PATL1, HSPA1B, INTS7, WAS, TUBB, RUVBL1, PCBP1, RAD50, NBN, PARP1, MYH7B, PPP1CB, SCAPER, UACA, VIRMA, MRE11, PDCD10, HSPA5, KCTD9, ACTG2, RUVBL2,
HSPA2, HNRNPM, ANXA6, ZMAT2, NUP35, DAPK3, INTS12, JMJD7-PLA2G4B, TAB1, TRIOBP, PSMD14, P2RY2, ENO1, NUMA1, TRIM21, DNAH3, PPP1R12A, TUBA3E, PPP1R12C, HSPA8, KIF2C, TRIP13, PLS1, LMNA, FAM91A1,
HSPA6

Gene set: BL1025 (INTS7)
